positive regulation of progesterone secretion
Bos taurus, Gene Ontology annotations

Any process that activates or increases the frequency, rate or extent of progesterone secretion.

Identifier: GO:2000872
Parent terms: is a positive regulation of female gonad development; is a positive regulation of steroid hormone secretion; is a regulation of progesterone secretion
Regulates: positively regulates progesterone secretion
Aspect: biological process
Evidence codes: IMP mutant phenotype

Genes annotated directly (1):
- CSN1S1 (casein alpha s1): involved in, IMP (occurs in theca cell) PMID:24399684
